Organism: Rattus norvegicus
Source: Gene Ontology annotations
Aspect: biological process
Evidence codes: ISO sequence orthology

Genes annotated directly (1):
- Fabp3 (fatty acid binding protein 3): acts upstream of or within, ISO

Further genes annotated to more specific terms (4):
Acsl3, Capn2, Lpcat1, Rab38

GO term: regulation of phosphatidylcholine biosynthetic process
Any process that modulates the frequency, rate or extent of phosphatidylcholine biosynthetic process.
Identifier: GO:2001245
Synonyms: regulation of phosphatidylcholine anabolism; regulation of phosphatidylcholine biosynthesis; regulation of phosphatidylcholine formation; regulation of phosphatidylcholine synthesis
Parent terms: is a regulation of phospholipid biosynthetic process; is a regulation of phosphatidylcholine metabolic process
Regulates: regulates phosphatidylcholine biosynthetic process
Child terms with annotated genes: negative regulation of phosphatidylcholine biosynthetic process (1); positive regulation of phosphatidylcholine biosynthetic process (3)
